Organism: Homo sapiens
Source: Enrichr library Rare Diseases AutoRIF ARCHS4 Predictions
Set type: genes associated with a disease
Resource: https://amp.pharm.mssm.edu/geneshot/

Genes (200):
ABCC1, ACIN1, ADAR, AHCTF1, AHCY, AKT1, ANAPC1, ANKRD52, ARFGEF2, ARHGAP11A, ATAD2, ATXN2L, BAG6, BLTP2, BRD2, CAD, CALR, CANX, CAPRIN1, CARM1, CCAR2, CDK12, CHD4, CHERP, CKAP5,
CLTC, CLUH, CMTR1, CNOT1, CPSF7, DDB1, DDX11, DDX42, DHX37, DHX38, DHX9, DIDO1, DOT1L, EEF2, EIF3A, EIF3B, EIF3C, EIF4B, EIF4G1, EP400, EPHB4, ERF, ESPL1, ETF1, FAM120A,
FANCI, FBXL19, FOXM1, FUBP3, FUS, GANAB, GATAD2A, GCN1, GTF2I, GTF3C1, HCFC1, HDGF, HDLBP, HEATR1, HIRA, HNRNPA3, HNRNPF, HNRNPL, HNRNPU, HNRNPUL1, HTT, HUWE1, HYOU1, ILF3, INCENP,
INTS1, IPO7, KDM3B, KDM5C, KHSRP, KIFC1, KPNB1, LARP1, LMNB1, LMNB2, LONP1, LRPPRC, LRRC59, MAZ, MCM2, MCM3, MCM3AP, MCM4, MDC1, MDN1, MED13, MKI67, MLEC, MOGS, MTOR,
MYBBP1A, MYBL2, NACC1, NCAPD2, NCAPD3, NCAPG2, NEMP1, NONO, NOP14, NOP9, NPLOC4, NSD1, NSD2, NSUN2, NUFIP2, NUP153, NUP188, NUP205, NUP210, NUP98, PBX2, PCNX3, PES1, PHRF1, PIEZO1,
PIP5K1A, PLCG1, POLE, POLR2A, POM121, PPRC1, PRKDC, PRPF19, PRPF8, PRRC2A, PRRC2B, PSMD3, PTBP1, PTPN11, RAD23B, RANBP2, RBM12, RCC2, RFWD3, RNF169, RPTOR, SEC16A, SEPTIN9, SERBP1, SF3B3,
SFPQ, SLC39A7, SLC4A2, SLC7A1, SMARCD1, SMARCD2, SMC1A, SMC4, SMG1, SMG5, SMG7, SMPD4, SND1, SNRNP200, SP1, SRCAP, SRRM2, SRRT, SRSF1, SSRP1, STIP1, SUPT6H, SYMPK, TAF15, TAOK2,
TASOR2, TCF20, TICRR, TJP2, TMPO, TOPBP1, TPX2, TRAPPC10, TRIM28, TRIP12, TRRAP, U2AF2, UBE3C, UBP1, UBR4, UBR5, UBTF, UGGT1, UPF1, URB1, USP7, VARS1, XPO1, XPOT, ZDHHC5

Gene list: Ovarian carcinosarcoma
